Organism: Homo sapiens
Source: Enrichr library GO Molecular Function 2026
Set type: genes annotated to a Gene Ontology molecular function
Resource: http://www.geneontology.org/

Genes (23):
ADHFE1, RDH11, DHRS9, RDH10, AKR1C3, ADH1C, ADH7, ADH4, ADH5, AKR1A1, ADH1A, SORD, SDR9C7, HSD17B6, RDH16, DHRS7C, SDR16C5, DHRS3, ADH6, RDH8, RDH12, ADH1B, RDH5

Gene list: Alcohol Dehydrogenase (NAD+) Activity (GO:0004022)
